Gene set: Retinal
Species: Homo sapiens
Database: Harmonizome dataset HMDB Metabolites of Enzymes
Description: An enal that consists of 3,7-dimethyl-9-nona-2,4,6,8-tetraenal (double bond geometry unspecified) carrying a 2,6,6-trimethylcyclohex-1-en-1-yl group at the 9-position. (Chemical Entities of Biological Interest Ontology, CHEBI_15035)
Link: http://www.hmdb.ca/metabolites/HMDB01358
Set type: metabolite
Association: protein-metabolite associations by manual literature curation
Measurement: association by literature curation

Genes (18):
- ADH1A (alcohol dehydrogenase 1A (class I), alpha polypeptide)
- ADH1B (alcohol dehydrogenase 1B (class I), beta polypeptide)
- ADH1C (alcohol dehydrogenase 1C (class I), gamma polypeptide)
- ADH4 (alcohol dehydrogenase 4 (class II), pi polypeptide)
- ADH5 (alcohol dehydrogenase 5 (class III), chi polypeptide)
- ADH6 (alcohol dehydrogenase 6 (class V))
- ADH7 (alcohol dehydrogenase 7 (class IV), mu or sigma polypeptide)
- ALDH1A1 (aldehyde dehydrogenase 1 family member A1)
- ALDH1A2 (aldehyde dehydrogenase 1 family member A2)
- BCO1 (beta-carotene oxygenase 1)
- DHRS3 (dehydrogenase/reductase 3)
- HSD17B6 (hydroxysteroid 17-beta dehydrogenase 6)
- RDH10 (retinol dehydrogenase 10)
- RDH11 (retinol dehydrogenase 11)
- RDH5 (retinol dehydrogenase 5)
- RDH8 (retinol dehydrogenase 8)
- RGR (retinal G protein coupled receptor)
- SDR16C5 (short chain dehydrogenase/reductase family 16C member 5)
